M15.88
Homo sapiens, BloodGen3 blood transcription modules

Module aggregate: A32
Method: co-expression across 16 blood transcriptome conditions

Genes (19):
- ABCC5 (ATP binding cassette subfamily C member 5)
- AP3D1 (adaptor related protein complex 3 subunit delta 1)
- APPL2 (adaptor protein, phosphotyrosine interacting with PH domain and leucine zipper 2)
- CLN3 (CLN3 lysosomal/endosomal transmembrane protein, battenin)
- DDX59 (DEAD-box helicase 59)
- LCOR (ligand dependent nuclear receptor corepressor)
- HS.103173
- HS.14555
- HS.442696
- PER2 (period circadian regulator 2)
- PI4KB (phosphatidylinositol 4-kinase beta)
- PSME3 (proteasome activator subunit 3)
- RAVER1 (ribonucleoprotein, PTB binding 1)
- SMS (spermine synthase)
- STK17B (serine/threonine kinase 17b)
- TFIP11 (tuftelin interacting protein 11)
- UBXN11 (UBX domain protein 11)
- ZC3H12A (zinc finger CCCH-type containing 12A)
- ZNF33A (zinc finger protein 33A)
